# ribosome biogenesis

Organism: Xenopus laevis
Source: Gene Ontology annotations
Aspect: biological process
Evidence codes: IEA electronic annotation; ISS sequence or structural similarity

A cellular process that results in the biosynthesis of constituent macromolecules, assembly, and arrangement of constituent parts of ribosome subunits; includes transport to the sites of protein synthesis.

Genes annotated directly (1):
- ltv1.L (LTV1 ribosome biogenesis factor L homeolog): acts upstream of or within, ISS

Genes annotated directly: acts upstream of or within, IEA (40):
bms1.L, bop1.L, bop1.S, cul4a.L, cul4a.S, cul4b.S, ddx47.L, gar1.L, gar1.S, gtpbp4.L, imp3.L, imp3.S, krr1.S, mtg2.L, naf1.L, nhp2.L, nhp2.S, noc4l.L, noc4l.S, nop10.S, pes1.L, pes1.S, pno1.L, rbis.L, rbis.S,
rcl1.L, rcl1.S, rpl7a.L, rpl7a.S, rplp0.L, rplp0.S, rrs1.L, rrs1.S, sbds.L, sbds.S, snu13.L, snu13.S, tsr1.L, wdr12.S, wdr75.L

Further genes annotated to more specific terms (105):
dcaf13.L ddx52.S tsr3.L brix1.S nat10.L ngdn.L tfb1m.L utp6.L rps6.S rpsa.L wdr74.L emg1.L rexo4.S rps24.L mrm2.S zcchc4.S ran.S fcf1.S rexo4.L rps3a.L rpf2.S emg1.S fbl.L nop53.L las1l.L
rps8.S gtf3a.L pin4.L utp4.L tma16.L fbl.S nup88.L heatr1.S nip7.L fcf1.L ddx21.S ran.L utp15.S ak6.S nsun5.L nup88.S pwp1.S utp4.S ak6.L nol11.L nol6.L ppan.L las1l.S utp25.L utp15.L
rpf1.L sdad1.S ybey.L pak1ip1.S nsa2.L utp11.L eri1.L pop7.L nob1.S rrp1b.S mrto4.L ppan.S rrp15.L rps27.S rps3a.S znf622.L exosc10.L rpl35.L dimt1.L cinp.S wdr18.S sde2.S gemin4.L rrp1b.L slx9.L
rrp8.L brix1.L ftsj3.L rpl35.S utp18.L ddx21.L wdr36.L wdr36.S mettl17.L rbfa.S imp4.S tbl3.L rpsa.S mettl25b.L dis3.L nol11.S esf1.L drosha.L znf622.S pop7.S bud23.L eif6.S mphosph10.L pdcd11.L rrp15.S
ddx52.L eif6.L utp25.S utp14a.L rrp8.S

Identifier: GO:0042254
Synonyms: ribosome biogenesis and assembly
Parent terms: is a ribonucleoprotein complex biogenesis
Child terms with annotated genes: ribosomal subunit export from nucleus (5); rRNA processing (75); ribosome assembly (11); ribosomal large subunit biogenesis (22); ribosomal small subunit biogenesis (35)
